# C-X-C motif chemokine receptors (CXCR)

Organism: Homo sapiens
Source: HGNC gene groups

References: PMID:21295066, PMID:24218476.

Members (6):
- CXCR1 (C-X-C motif chemokine receptor 1)
- CXCR2 (C-X-C motif chemokine receptor 2)
- CXCR3 (C-X-C motif chemokine receptor 3)
- CXCR4 (C-X-C motif chemokine receptor 4)
- CXCR5 (C-X-C motif chemokine receptor 5)
- CXCR6 (C-X-C motif chemokine receptor 6)

Identifier: HGNC group 1094
Parent terms: subgroup of Chemokine receptors
